# PMC11234281__F2

Organism: Homo sapiens
Source: Harmonizome dataset PFOCR Pathway Figure Associations 2024
Set type: pathway
Association: protein-pathway associations extracted from figures in published literature
Measurement: association by literature curation

Piezo1 located in different cells regulates bone formation (Pathway Figure Optical Character Recognition, )

Genes (22):
- TNFRSF11B (TNF receptor superfamily member 11b)
- ROCK1 (Rho associated coiled-coil containing protein kinase 1)
- PIEZO1 (piezo type mechanosensitive ion channel component 1 (Er blood group))
- CTNNB1 (catenin beta 1)
- RHOA (ras homolog family member A)
- DMP1 (dentin matrix acidic phosphoprotein 1)
- SOST (sclerostin)
- RUNX3 (RUNX family transcription factor 3)
- MYD88 (MYD88 innate immune signal transduction adaptor)
- NFATC1 (nuclear factor of activated T cells 1)
- CD68 (CD68 molecule)
- PPP3CA (protein phosphatase 3 catalytic subunit alpha)
- THBS1 (thrombospondin 1)
- BMP2 (bone morphogenetic protein 2)
- RUNX2 (RUNX family transcription factor 2)
- FAM20C (FAM20C golgi associated secretory pathway kinase)
- HP (haptoglobin)
- NOTCH3 (notch receptor 3)
- MTOR (mechanistic target of rapamycin kinase)
- CD80 (CD80 molecule)
- EDN1 (endothelin 1)
- VEGFA (vascular endothelial growth factor A)

Study: PMC11234281
Link: https://pfocr.wikipathways.org/figures/PMC11234281__F2.html
